molecular adaptor activity
Bos taurus, Gene Ontology annotations

The binding activity of a molecule that brings together two or more molecules through a selective, non-covalent, often stoichiometric interaction, permitting those molecules to function in a coordinated way.

Identifier: GO:0060090
Synonyms: binding, bridging
Parent terms: is a molecular_function
Child terms with annotated genes: triplet codon-amino acid adaptor activity (4); protein-macromolecule adaptor activity (618); DNA-DNA tethering activity (3); membrane-membrane adaptor activity (8)
Aspect: molecular function
Further genes annotated only to more specific terms: 607
Evidence codes: EXP inferred from experiment; IBA biological aspect of ancestor; IDA direct assay; IEA electronic annotation; ISS sequence or structural similarity

Genes annotated directly (19):
- ARRB1 (arrestin beta 1): enables, EXP PMID:11566136; IBA
- BBLN (bublin coiled coil protein): enables, ISS; IEA
- CAPN3 (calpain 3): enables, ISS
- CHCHD3 (coiled-coil-helix-coiled-coil-helix domain containing 3): enables, ISS
- CIDEB (cell death inducing DFFA like effector b): enables, ISS
- CNGB1 (cyclic nucleotide gated channel subunit beta 1): enables, EXP PMID:16280326
- DNAJC6 (DnaJ heat shock protein family (Hsp40) member C6): enables, EXP PMID:12732633
- LAMTOR1 (late endosomal/lysosomal adaptor, MAPK and MTOR activator 1): contributes to, ISS; IBA
- LAMTOR2 (late endosomal/lysosomal adaptor, MAPK and MTOR activator 2): contributes to, ISS; IEA | enables, IEA
- LAMTOR3 (late endosomal/lysosomal adaptor, MAPK and MTOR activator 3): contributes to, ISS; IBA
- LAMTOR4 (late endosomal/lysosomal adaptor, MAPK and MTOR activator 4): contributes to, IEA; ISS
- LAMTOR5 (late endosomal/lysosomal adaptor, MAPK and MTOR activator 5): contributes to, ISS
- PCLAF (PCNA clamp associated factor): enables, IEA; IBA
- PDE6G (phosphodiesterase 6G): enables, EXP PMID:18230733
- SVIL (supervillin): enables, IDA PMID:12917436
- TBC1D31 (TBC1 domain family member 31): enables, ISS; IEA
- VPS16 (VPS16 core subunit of CORVET and HOPS complexes): contributes to, IEA
- VPS33A (VPS33A core subunit of CORVET and HOPS complexes): contributes to, IEA
- VPS41 (VPS41 subunit of HOPS complex): contributes to, IEA

Genes annotated directly: enables, IEA (51):
- MTMR3 (myotubularin related protein 3)
- COLQ (collagen like tail subunit of asymmetric acetylcholinesterase)
- TAPBP (TAP binding protein)
- IQGAP1 (IQ motif containing GTPase activating protein 1)
- SMARCD1 (SWI/SNF related, matrix associated, actin dependent regulator of chromatin, subfamily d, member 1)
- RRAGD (Ras related GTP binding D)
- NHERF2 (NHERF family PDZ scaffold protein 2)
- MAPKAP1 (MAPK associated protein 1)
- ARRB2 (arrestin beta 2)
- LYRM4 (LYR motif containing 4)
- TIRAP (TIR domain containing adaptor protein)
- AR (androgen receptor)
- AXIN1 (axin 1)
- SARS1 (seryl-tRNA synthetase 1)
- TAB3 (TGF-beta activated kinase 1 (MAP3K7) binding protein 3)
- ALDOB (aldolase, fructose-bisphosphate B)
- MTMR4 (myotubularin related protein 4)
- IPPK (inositol-pentakisphosphate 2-kinase)
- AIMP2 (aminoacyl tRNA synthetase complex interacting multifunctional protein 2)
- SPPL2C (signal peptide peptidase like 2C)
- PPP1R3C (protein phosphatase 1 regulatory subunit 3C)
- NMI (N-myc and STAT interactor)
- RRAGC (Ras related GTP binding C)
- TICAM1 (TIR domain containing adaptor molecule 1)
- NUBP1 (NUBP iron-sulfur cluster assembly factor 1, cytosolic)
- SAV1 (salvador family WW domain containing protein 1)
- PAXX (PAXX non-homologous end joining factor)
- PCNT (pericentrin)
- LETMD1 (LETM1 domain containing 1)
- ZMYND10 (zinc finger MYND-type containing 10)
- JAG1 (jagged canonical Notch ligand 1)
- TELO2 (telomere maintenance 2)
- LOC507930 (ras-related GTP-binding protein C-like)
- PPP1R15A (protein phosphatase 1 regulatory subunit 15A)
- AKAP9 (A-kinase anchoring protein 9)
- TRADD (TNFRSF1A associated via death domain)
- PSMG3 (proteasome assembly chaperone 3)
- OTUD4 (OTU deubiquitinase 4)
- PGLYRP1 (peptidoglycan recognition protein 1)
- NELFA (negative elongation factor complex member A)
- DHX16 (DEAH-box helicase 16)
- FEM1A (fem-1 homolog A)
- PML (PML nuclear body scaffold)
- PPP1R15B (protein phosphatase 1 regulatory subunit 15B)
- ECPAS (Ecm29 proteasome adaptor and scaffold)
- EMILIN1 (elastin microfibril interfacer 1)
- TAB2 (TGF-beta activated kinase 1 (MAP3K7) binding protein 2)
- REV1 (REV1 DNA directed polymerase)
- TRIM14 (tripartite motif containing 14)
- NHERF1 (NHERF family PDZ scaffold protein 1)
- ITSN1 (intersectin 1)

Genes annotated directly: enables, IBA (48):
- APBB2 (amyloid beta precursor protein binding family B member 2)
- DLGAP1 (DLG associated protein 1)
- PSMG1 (proteasome assembly chaperone 1)
- IFI6 (interferon alpha inducible protein 6)
- SEPTIN11 (septin 11)
- MYRIP (myosin VIIA and Rab interacting protein)
- IFI27L2 (interferon, alpha-inducible protein 27-like 2)
- FIS1 (fission, mitochondrial 1)
- STRA6 (signaling receptor and transporter of retinol STRA6)
- ARRDC5 (arrestin domain containing 5)
- PDE4DIP (phosphodiesterase 4D interacting protein)
- GLIPR1L1 (GLIPR1 like 1)
- CACYBP (calcyclin binding protein)
- R3HDML (R3H domain containing like)
- CYREN (cell cycle regulator of NHEJ)
- SEPTIN7 (septin 7)
- PI16 (peptidase inhibitor 16)
- SEPTIN3 (septin 3)
- DEUP1 (deuterosome assembly protein 1)
- SGTB (small glutamine rich tetratricopeptide repeat co-chaperone beta)
- CAV1 (caveolin 1)
- AKAP5 (A-kinase anchoring protein 5)
- SEPTIN10 (septin 10)
- ARRDC3 (arrestin domain containing 3)
- SEPTIN5 (septin 5)
- SEPTIN2 (septin 2)
- DTNA (dystrobrevin alpha)
- SEPTIN1 (septin 1)
- HSTN (histatherin)
- SEPTIN14 (septin 14)
- DRAXIN (dorsal inhibitory axon guidance protein)
- CRISP2 (cysteine rich secretory protein 2)
- PCM1 (pericentriolar material 1)
- CRISPLD2 (cysteine rich secretory protein LCCL domain containing 2)
- RB1CC1 (RB1 inducible coiled-coil 1)
- ISG12(B) (TLH29 protein precursor-like)
- PSMG2 (proteasome assembly chaperone 2)
- CRISP1 (cysteine rich secretory protein 1)
- SEM1 (SEM1 26S proteasome subunit)
- SEPTIN8 (septin 8)
- SEPTIN6 (septin 6)
- DRP2 (dystrophin related protein 2)
- GLIPR1L2 (GLIPR1 like 2)
- AXIN2 (axin 2)
- STATH (statherin)
- SEPTIN4 (septin 4)
- SEPTIN12 (septin 12)
- SGTA (small glutamine rich tetratricopeptide repeat co-chaperone alpha)

Genes annotated directly: enables, IBA; IEA (9):
- BLOC1S6 (biogenesis of lysosomal organelles complex 1 subunit 6)
- CAV2 (caveolin 2)
- CAV3 (caveolin 3)
- CEP63 (centrosomal protein 63)
- CNOT1 (CCR4-NOT transcription complex subunit 1)
- ECSIT (ECSIT signaling integrator)
- TRAF3IP3 (TRAF3 interacting protein 3)
- WWC1 (WW and C2 domain containing 1)
- WWC2 (WW and C2 domain containing 2)
